Set: GOBP_INTRACELLULAR_SIGNALING_CASSETTE
Species: Homo sapiens
Database: MSigDB 2026.2.Hs, GO biological process
Description: intracellular signaling cassette
Exact source: GO:0141124

Members (1879):
ABCA1, ABCA7, ABI2, ABL1, ABL2, ABR, ABRA, ACE2, ACKR2, ACKR3, ACKR4, ACTA2, ACTN3, ACTN4, ACVR1, ACVR2A, ACVRL1, ADAM17, ADAM8, ADAM9, ADCYAP1, ADCYAP1R1, ADGRB2, ADGRG1, ADGRG3,
ADIPOQ, ADIPOR1, ADISSP, ADORA1, ADORA2A, ADRA1A, ADRA1B, ADRA2A, ADRA2B, ADRA2C, ADRB2, ADRB3, ADTRP, AGER, AGO1, AGO3, AGR2, AGT, AGTR1, AGTR2, AIDA, AIF1, AIM2, AJUBA, AKAP12,
AKAP13, AKAP5, AKAP6, AKIP1, AKR1C2, AKR1C3, AKT1, AKT2, AKT3, ALKAL1, ALKAL2, ALOX12B, ALOX15, ALPK1, ALS2, AMBP, AMBRA1, AMFR, AMH, ANGPT1, ANK2, ANKRD17, ANXA4, APELA, APIP,
APOA1, APOC3, APOE, APOL3, APP, ARAF, ARAP1, ARF6, ARFGAP1, ARFGEF1, ARFGEF2, ARFGEF3, ARFIP2, ARHGAP1, ARHGAP10, ARHGAP11A, ARHGAP11B, ARHGAP12, ARHGAP15, ARHGAP17, ARHGAP18, ARHGAP19, ARHGAP20, ARHGAP21, ARHGAP22,
ARHGAP23, ARHGAP24, ARHGAP25, ARHGAP26, ARHGAP27, ARHGAP28, ARHGAP29, ARHGAP30, ARHGAP31, ARHGAP32, ARHGAP33, ARHGAP35, ARHGAP39, ARHGAP4, ARHGAP40, ARHGAP44, ARHGAP45, ARHGAP5, ARHGAP6, ARHGAP8, ARHGAP9, ARHGDIA, ARHGDIB, ARHGDIG, ARHGEF1,
ARHGEF10, ARHGEF10L, ARHGEF11, ARHGEF12, ARHGEF15, ARHGEF16, ARHGEF17, ARHGEF18, ARHGEF19, ARHGEF2, ARHGEF25, ARHGEF28, ARHGEF3, ARHGEF4, ARHGEF40, ARHGEF5, ARHGEF6, ARHGEF7, ARHGEF9, ARIH1, ARL3, ARL6IP5, ARRB1, ARRB2, ASPH,
ATAD3A, ATF1, ATF2, ATF3, ATF4, ATG14, ATOH8, ATP1A2, ATP1B1, ATP2A2, ATP2B4, ATP2C1, ATP6AP2, AUTS2, AVPI1, AVPR1A, AVPR1B, AXIN1, AXL, AZI2, BAG4, BANK1, BATF, BATF2, BATF3,
BCAR3, BCL10, BCL3, BCR, BECN1, BIRC2, BIRC3, BIRC7, BIRC8, BMP10, BMP2, BMP4, BMP5, BMP6, BMP7, BMPER, BMPR1A, BMPR2, BNIP1, BOK, BRAF, BRAP, BRD4, BRK1, BST1,
BST2, BTBD10, BTK, BTLA, BTRC, C10orf71, C15orf62, C18orf32, C1QBP, C1QTNF3, C1QTNF4, C3AR1, C5AR1, CACNA1C, CACTIN, CADM4, CALCR, CALM1, CALM2, CALM3, CALML3, CAMK2A, CAMK2D, CAMKK2, CAMTA1,
CANT1, CAPN3, CARD10, CARD11, CARD14, CARD16, CARD19, CARD8, CARD9, CARTPT, CASP1, CASP10, CASP8, CASQ1, CASQ2, CASR, CASS4, CAV1, CAV2, CAV3, CBL, CBLC, CC2D1A, CCDC125, CCDC22,
CCDC88A, CCDC88C, CCL11, CCL19, CCL20, CCL21, CCL3, CCL4, CCL5, CCM2, CCN1, CCN2, CCN3, CCNA2, CCR1, CCR10, CCR2, CCR3, CCR4, CCR5, CCR6, CCR7, CCR8, CCR9, CCRL2,
CD160, CD19, CD200, CD22, CD24, CD27, CD2AP, CD300A, CD36, CD40, CD40LG, CD44, CD74, CD81, CD86, CDC42EP1, CDC42EP2, CDC42EP3, CDC42EP4, CDC42EP5, CDC42SE1, CDC42SE2, CDH13, CDK1, CDK12,
CDK2, CDK5RAP3, CDKL5, CDKN1A, CDKN2A, CEACAM1, CEBPA, CEBPB, CEBPD, CEBPE, CEBPG, CELSR1, CEP55, CFL1, CFLAR, CGA, CGNL1, CHERP, CHI3L1, CHM, CHML, CHN1, CHN2, CHORDC1, CHP1,
CHP2, CHRM3, CHRNA10, CHRNA7, CHRNA9, CHUK, CIB1, CILP, CITED1, CLEC4D, CLEC6A, CLEC7A, CLIC2, CMKLR1, CNKSR3, COL1A2, COL3A1, COPS5, COPS8, CPNE1, CRACR2A, CREB1, CREB3, CREBBP, CREBZF,
CREM, CRIPTO, CRK, CRKL, CRYAB, CRYBA1, CSF1R, CSF3, CSK, CSNK1A1, CSNK1E, CSNK2B, CTBP1, CTH, CTNNAL1, CTSH, CUL1, CUL3, CX3CL1, CX3CR1, CXCL13, CXCL17, CXCL8, CXCR1, CXCR2,
CXCR3, CXCR4, CXCR5, CXCR6, CXXC5, CYFIP1, CYLD, CYRIB, CYTH1, CYTH2, CYTH3, CYTH4, DAB2, DAB2IP, DACT1, DAG1, DAXX, DBNL, DCN, DDAH1, DDIT3, DDR1, DDR2, DDRGK1, DDT,
DDX1, DDX21, DDX3X, DEF6, DEFB1, DEFB114, DEFB124, DELE1, DENND1A, DENND2B, DENND3, DENND4A, DENND4B, DENND4C, DGKD, DGKG, DGKH, DHCR24, DHX15, DHX33, DHX36, DIPK2A, DIRAS1, DIRAS2, DIRAS3,
DKK1, DLC1, DLG1, DMD, DMPK, DNAJA1, DNAJA3, DNAJC27, DNMBP, DOCK1, DOCK10, DOCK11, DOCK2, DOCK3, DOCK4, DOCK5, DOCK6, DOCK7, DOCK8, DOCK9, DOK1, DOK2, DOK3, DOK7, DRD2,
DRD3, DRD4, DSC2, DSG3, DSTYK, DUSP1, DUSP10, DUSP13B, DUSP15, DUSP16, DUSP19, DUSP2, DUSP22, DUSP26, DUSP29, DUSP3, DUSP4, DUSP5, DUSP6, DUSP7, DUSP8, DUSP9, DVL2, DVL3, DYRK2,
EBI3, ECM1, ECT2, EDA, EDA2R, EDAR, EDN1, EDN2, EDN3, EDNRA, EDNRB, EFHB, EFNA5, EGF, EGFR, EID2, EIF2AK1, EIF2AK2, EIF2AK3, EIF2AK4, EIF2S1, EIF3A, ELANE, ELMO1, EMILIN1,
ENG, EP300, EPGN, EPHA2, EPHA4, EPHA7, EPHA8, EPHB1, EPHB2, EPO, EPS8, EPS8L1, EPS8L2, EPS8L3, ERAS, ERBB2, ERBB3, ERBB4, ERC1, ERFE, ERN1, ERN2, ERP29, ERRFI1, ESR1,
EXPH5, EXTL3, EZH2, EZR, F11R, F2R, F2RL1, FADD, FAF1, FAM110C, FAM13A, FAM13B, FAM89B, FARP1, FARP2, FAS, FASLG, FBLN1, FBP1, FBXL2, FBXO7, FBXO8, FBXW11, FBXW7, FCGR2B,
FCGR3A, FCRL3, FERMT2, FFAR4, FGA, FGB, FGD1, FGD2, FGD3, FGD4, FGD5, FGF1, FGF10, FGF12, FGF13, FGF14, FGF16, FGF17, FGF18, FGF19, FGF2, FGF20, FGF21, FGF22, FGF23,
FGF3, FGF4, FGF5, FGF6, FGF7, FGF8, FGF9, FGFR1, FGFR2, FGFR3, FGFR4, FGG, FGR, FHL2, FKBP1A, FKBP1B, FKBP1C, FKBP5, FKTN, FLCN, FLNA, FLOT1, FLOT2, FLT1, FLT3,
FLT4, FN1, FNTA, FOS, FOSL1, FOXJ1, FOXM1, FOXO1, FPR2, FSHB, FSHR, FXR1, FYN, FZD10, FZD7, G3BP1, GAB1, GAB2, GABARAP, GADD45A, GADD45B, GADD45G, GAPDH, GAREM1, GARNL3,
GARRE1, GAS6, GATA3, GBA1, GBF1, GBP1, GBP7, GCG, GCN1, GCNT2, GDF11, GDF15, GDF2, GDF5, GDF6, GDF7, GDI1, GDI2, GFRAL, GH1, GHR, GHRH, GHRHR, GHRL, GIPC1,
GIT1, GIT2, GJA1, GLCE, GLIPR2, GMIP, GNA12, GNA13, GNA15, GNAI2, GNB1, GOLT1B, GPBAR1, GPER1, GPHRA, GPNMB, GPR183, GPR37, GPR37L1, GPR4, GPR55, GPR62, GPS1, GPS2, GRAP,
GRAP2, GRB2, GREM1, GRIA1, GRIA3, GRIK1, GRIK2, GRIK3, GRIN1, GRIN2A, GRIN2B, GRIN2D, GRM1, GRM2, GRM4, GRM5, GSDME, GSK3B, GSTM2, GSTO1, GSTP1, GUCY1A1, GUCY1B1, HACD3, HACE1,
HAND2, HAP1, HAVCR2, HAX1, HBEGF, HCLS1, HCST, HDAC3, HDAC7, HEG1, HERC5, HFE, HGF, HINT1, HIP1, HIPK2, HIPK3, HLA-G, HMGB1, HMOX1, HNF1A, HOMER2, HOMER3, HPCA, HPSE,
HRAS, HRC, HRH4, HSF1, HSPA1A, HSPA1B, HSPA5, HSPB1, HTR2A, HTR2B, HTR2C, HTT, HUWE1, HYAL2, IAPP, ICAM1, IFI35, IFIT5, IGBP1, IGF1, IGF1R, IGF2, IGFBP6, IKBKB, IKBKE,
IKBKG, IL11, IL11RA, IL12B, IL13, IL13RA2, IL15, IL15RA, IL18, IL18R1, IL1A, IL1B, IL1R1, IL1RAP, IL23A, IL26, IL27, IL27RA, IL2RB, IL2RG, IL31RA, IL34, IL6, IL6R, IL6ST,
ILK, IMPACT, INAVA, INHBA, INPP4A, INPP4B, INPP5A, INPP5E, INPP5K, INS, INSR, IQGAP1, IQSEC1, IQSEC2, IQSEC3, IRAK1, IRAK1BP1, IRAK2, IRAK3, IRAK4, IRF3, IRGM, IRS1, IRS2, IRS4,
ITCH, ITGA1, ITGA3, ITGAV, ITGB1, ITGB1BP1, ITGB2, ITGB3, ITPR1, ITPR2, ITPR3, ITSN1, JAK2, JCAD, JMJD8, JPH1, JPH2, JPH3, JPH4, JPT2, JUN, JUNB, KALRN, KANK1, KANK2,
KARS1, KBTBD6, KBTBD7, KCMF1, KCNC2, KCTD10, KCTD13, KDR, KIAA0319, KIF14, KIT, KLF4, KLHDC10, KLHL31, KNDC1, KRAS, KRIT1, KSR1, KSR2, LACRT, LAMA1, LAMTOR1, LAMTOR5, LAPTM5, LARGE1,
LAT, LAT2, LAX1, LBH, LDLRAD4, LEMD2, LEP, LGALS1, LGALS9, LIF, LILRA5, LILRB4, LIMK1, LIMS1, LIN28A, LITAF, LMCD1, LMO3, LPAR1, LRP1, LRP2, LRP4, LRRC19, LRRK2, LTA,
LTB, LTBR, LTF, LTK, LURAP1, LURAP1L, LYN, LZTR1, MADD, MAF, MAFB, MAGI2, MALT1, MAP1LC3A, MAP2K1, MAP2K2, MAP2K3, MAP2K4, MAP2K5, MAP2K6, MAP2K7, MAP3K1, MAP3K10, MAP3K11, MAP3K12,
MAP3K13, MAP3K14, MAP3K15, MAP3K19, MAP3K2, MAP3K20, MAP3K21, MAP3K3, MAP3K4, MAP3K5, MAP3K6, MAP3K7, MAP3K8, MAP3K9, MAP4K1, MAP4K2, MAP4K3, MAP4K4, MAP4K5, MAPK1, MAPK10, MAPK11, MAPK12, MAPK13, MAPK14,
MAPK15, MAPK3, MAPK4, MAPK6, MAPK7, MAPK8, MAPK8IP1, MAPK8IP2, MAPK8IP3, MAPK9, MAPKAP1, MAPKAPK2, MAPKAPK3, MAPKAPK5, MAPKBP1, MAPRE2, MAPT, MARCO, MARVELD3, MAVS, MAZ, MBIP, MC1R, MC5R, MCF2,
MCF2L, MCOLN1, MCOLN2, MCOLN3, MCTP1, MCTP2, MCU, MDFI, MDFIC, MDFIC2, MECOM, MEF2C, MEN1, MFHAS1, MFN2, MIB2, MICALL2, MID1, MID2, MIER1, MIF, MINK1, MIR1-1, MIR101-1, MIR126,
MIR130A, MIR132, MIR133A1, MIR133B, MIR138-1, MIR140, MIR145, MIR146A, MIR149, MIR15A, MIR15B, MIR16-1, MIR181A2, MIR181B1, MIR181D, MIR182, MIR185, MIR195, MIR199A1, MIR200C, MIR204, MIR205, MIR206, MIR20A, MIR21,
MIR218-1, MIR221, MIR223, MIR23A, MIR24-1, MIR26A1, MIR26B, MIR27A, MIR27B, MIR29A, MIR29B1, MIR29C, MIR30C2, MIR323A, MIR34A, MIR34B, MIR34C, MIR365A, MIR375, MIR424, MIR449A, MIR483, MIR497, MIR503, MIR508,
MIR519D, MIR675, MIR766, MIR885, MIR9-1, MIR92A1, MIRLET7B, MIRLET7F1, MIRLET7G, MISO1, MKRN2, MMD2, MMP3, MOS, MRAS, MROH2B, MST1R, MSTN, MT3, MTDH, MTOR, MTURN, MUL1, MUSK, MYC,
MYD88, MYDGF, MYH7B, MYO16, MYO18A, MYO6, MYO9A, MYO9B, MYOC, MYOM1, MYORG, MYOZ1, MYOZ2, NAIP, NAMPT, NBR1, NCALD, NCK1, NCK2, NCKAP1, NCOR1, NDFIP1, NDFIP2, NDRG4, NDUFC2,
NECAB2, NEDD4, NEK10, NEK6, NELFE, NET1, NEUROD2, NF1, NFAM1, NFAT5, NFATC1, NFATC2, NFATC3, NFATC4, NFE2, NFE2L1, NFE2L2, NFE2L3, NFKB1, NFKB2, NFKBIA, NFKBIE, NFKBIL1, NGEF, NGF,
NGFR, NHERF1, NISCH, NKD1, NKIRAS1, NKIRAS2, NKX3-1, NLK, NLRC3, NLRC5, NLRP12, NLRP2, NLRP3, NLRP6, NLRX1, NMI, NMUR1, NMUR2, NOD1, NOD2, NODAL, NOG, NOL3, NOP53, NOS1,
NOS2, NOS3, NOTCH1, NOTCH2, NOX4, NPFFR2, NPM1, NPNT, NPPA, NPR2, NPS, NPSR1, NPY, NPY5R, NR1D1, NR1H4, NR2C2, NR3C2, NR5A1, NR5A2, NRAS, NRG1, NRK, NRP1, NRTN,
NRXN1, NTF3, NTN1, NTRK1, NTRK2, NTRK3, NTS, NUCB1, NUCB2, NUDT4, NUP62, NUP93, NYAP1, NYAP2, OBSCN, OGT, OMA1, OPHN1, OPRK1, OPRL1, OPRM1, OPTN, OR2AT4, ORAI1, OSBPL8,
OSM, OTUD3, OTUD7B, OVOL2, P2RX1, P2RX2, P2RX3, P2RX4, P2RX5, P2RX7, P2RY1, P2RY11, P2RY12, P2RY6, PABPN1, PAGE4, PAK1, PAK2, PAK3, PAK4, PAK5, PAK6, PAQR3, PARK7, PARP1,
PARP10, PBK, PBLD, PCP4, PDCD10, PDCD4, PDCD6, PDE10A, PDE11A, PDE1A, PDE1B, PDE1C, PDE2A, PDE3A, PDE3B, PDE4A, PDE4B, PDE4C, PDE4D, PDE5A, PDE6A, PDE6B, PDE6C, PDE7A, PDE7B,
PDE8A, PDE8B, PDE9A, PDGFA, PDGFB, PDGFC, PDGFD, PDGFRA, PDGFRB, PDK1, PDPK1, PDPN, PEA15, PEAR1, PEBP1, PECAM1, PELI1, PELI2, PER1, PHACTR4, PHB1, PHB2, PHLDA3, PHLPP1, PIAS4,
PICALM, PIDD1, PIK3AP1, PIK3C2A, PIK3C2B, PIK3C2G, PIK3C3, PIK3CA, PIK3CB, PIK3CD, PIK3CG, PIK3IP1, PIK3R1, PIK3R2, PIK3R3, PIK3R4, PIK3R5, PIK3R6, PIM2, PIN1, PINK1, PIP5K1A, PIP5K1B, PIP5K1C, PIP5KL1,
PIPSL, PJA1, PJA2, PKD2, PKHD1, PKIA, PKP4, PLA2G1B, PLA2G2A, PLA2G4B, PLA2G5, PLCB1, PLCD1, PLCD4, PLCE1, PLCG1, PLCG2, PLD1, PLD2, PLEK, PLEKHA1, PLEKHG1, PLEKHG3, PLEKHG4, PLEKHG4B,
PLEKHG5, PLEKHG6, PLK2, PLK3, PLVAP, PLXNB1, PMEPA1, POMC, POU4F2, PP2D1, PPARA, PPARG, PPEF2, PPIA, PPM1A, PPM1B, PPM1N, PPP1CA, PPP1CB, PPP1CC, PPP1R15A, PPP1R15B, PPP1R16B, PPP1R9A, PPP1R9B,
PPP2CA, PPP2CB, PPP2R1A, PPP3CA, PPP3CB, PPP3CC, PPP3R1, PPP3R2, PPP5C, PRAG1, PRDM11, PRDM15, PRDX3, PRDX4, PREX1, PREX2, PRKAA1, PRKACA, PRKAR1A, PRKAR1B, PRKAR2A, PRKAR2B, PRKCA, PRKCB, PRKCD,
PRKCH, PRKCZ, PRKD1, PRKD2, PRKN, PRL, PRMT1, PRMT2, PRMT2IP, PRMT5, PRNP, PROS1, PRR5, PRR5L, PRXL2C, PSCA, PSD, PSD2, PSD3, PSD4, PSG9, PSMA6, PSMD10, PTBP1, PTEN,
PTGDR2, PTGER1, PTGER4, PTH, PTK2, PTK2B, PTPN1, PTPN11, PTPN13, PTPN2, PTPN22, PTPN3, PTPN6, PTPN7, PTPRC, PTPRJ, PTPRR, PYCARD, PYDC1, PYDC2, QARS1, QRICH1, RAB12, RAB13, RAB15,
RAB18, RAB21, RAB30, RAB33A, RAB33B, RAB35, RAB38, RAB39A, RAB39B, RAB3GAP1, RAB42, RAB4A, RAB4B, RAB6C, RAB9A, RAB9B, RABIF, RABL3, RAC1, RAC3, RACGAP1, RACK1, RAF1, RALA, RALB,
RALBP1, RALGAPA1, RALGAPA2, RALGAPB, RALGDS, RALGPS1, RALGPS2, RAMP3, RANBP9, RAP1A, RAP1B, RAP1BL, RAP1GAP, RAP1GAP2, RAP2A, RAP2B, RAP2C, RAPGEF1, RAPGEF2, RAPGEF3, RAPGEF4, RAPGEF5, RAPGEF6, RAPGEFL1, RASA2,
RASA3, RASA4, RASA4B, RASAL1, RASAL3, RASD1, RASD2, RASGEF1A, RASGEF1B, RASGEF1C, RASGRF1, RASGRF2, RASGRP1, RASGRP2, RASGRP3, RASGRP4, RASIP1, RASL10A, RASL12, RASSF1, RASSF2, RB1, RBCK1, RBM12, RBPMS,
RBX1, RCAN1, RCAN2, RCAN3, RCE1, RCN3, RDX, REL, RELA, RELB, RELL1, RELL2, RELN, REN, RERG, RET, RGCC, RGL1, RGL2, RGL3, RGL4, RGN, RGS14, RGS19, RGS2,
RHEB, RHEBL1, RHOA, RHOB, RHOC, RHOD, RHOF, RHOG, RHOH, RHOU, RICTOR, RIN2, RIOK3, RIPK1, RIPK2, RIPOR1, RIPOR2, RIT1, RIT2, RNF13, RNF31, RNF41, ROBO1, ROCK1, ROCK2,
ROPN1B, ROR1, RORA, ROS1, RPAP2, RPS3, RPS6KA6, RRAD, RRAGC, RRAS, RRAS2, RSU1, RTKN, RTN4, RTN4R, RUBCN, RUNDC3A, RUNX2, RYK, RYR1, RYR2, RYR3, S100A12, S100A13, S100A4,
S100A7, S100B, SACK1D, SAMD14, SASH1, SBK2, SBNO1, SCAI, SCARB1, SCG2, SCIMP, SCN11A, SCT, SDCBP, SECTM1, SELE, SELENOK, SELP, SEMA3A, SEMA3E, SEMA4C, SEMA4D, SEMA5A, SEMA6A, SEMA7A,
SERPINF2, SFN, SFRP5, SGSM3, SH2B1, SH2B3, SH2D3A, SH2D3C, SH3BP1, SH3BP4, SH3GL2, SH3RF1, SH3RF2, SH3RF3, SHANK3, SHARPIN, SHC1, SHISA5, SHOC2, SHTN1, SIAH2, SIPA1, SIPA1L1, SIPA1L2, SIPA1L3,
SIRPA, SIRT1, SIRT3, SIRT7, SIVA1, SKI, SLA, SLA2, SLAMF1, SLC20A1, SLC24A4, SLC30A10, SLC35B2, SLC39A8, SLC44A2, SLC8A1, SLC8A2, SLC9A1, SLC9D1, SLCO3A1, SLIT2, SMAD1, SMAD2, SMAD3, SMAD4,
SMAD5, SMAD6, SMAD7, SMAD9, SMPD1, SNIP1, SNTA1, SOD1, SOS1, SOS2, SOX2, SOX9, SPAG9, SPATA13, SPHK1, SPHK2, SPI1, SPPL3, SPRED1, SPRED2, SPRED3, SPRY1, SPRY2, SPRY3, SPRY4,
SQSTM1, SRC, SRCAP, SRGAP2, SRGAP3, SRPK2, STAMBP, STARD13, STARD8, STAT1, STAT3, STING1, STK25, STK3, STK38, STK39, STK4, STK40, STMN3, STOX1, STUB1, STYX, STYXL2, SUMO4, SWAP70,
SYDE1, SYDE2, SYK, SYNGAP1, SYNJ2BP, SYNPO2, SYNPO2L, TAB1, TAB2, TAB3, TAGAP, TANK, TAOK1, TAOK2, TAOK3, TAX1BP1, TAX1BP3, TBK1, TBX1, TCF7L2, TCIM, TCP11, TEK, TENM1, TERF2IP,
TFG, TFRC, TGFA, TGFB1, TGFB2, TGFB3, TGFBR1, TGFBR2, TGFBR3, TGM2, THBS1, THEM4, THPO, TIAM1, TIAM2, TICAM1, TICAM2, TIFA, TIFAB, TIPE3, TIRAP, TLE1, TLR2, TLR3, TLR4,
TLR6, TLR7, TLR8, TLR9, TMBIM4, TMC8, TMED4, TMEM101, TMEM219, TMEM33, TMEM9B, TMSB4X, TNF, TNFAIP1, TNFAIP3, TNFRSF10A, TNFRSF10B, TNFRSF11A, TNFRSF14, TNFRSF19, TNFRSF1A, TNFRSF1B, TNFSF10, TNFSF11, TNFSF14,
TNFSF15, TNIK, TNIP1, TNIP2, TNIP3, TNK2, TNNI3, TNS3, TP53, TPCN1, TPCN2, TPD52L1, TRADD, TRAF1, TRAF2, TRAF3, TRAF3IP2, TRAF4, TRAF5, TRAF6, TRAF7, TRAT1, TRDN, TREM2, TREML1,
TRIB1, TRIB3, TRIM13, TRIM15, TRIM21, TRIM22, TRIM25, TRIM26, TRIM28, TRIM32, TRIM38, TRIM39, TRIM40, TRIM44, TRIM5, TRIM52, TRIM55, TRIM56, TRIM59, TRIM60, TRIM62, TRIM8, TRIO, TRIP6, TRPA1,
TRPM2, TRPM4, TRPM8, TRPV1, TRPV4, TSC2, TSPAN18, TSPAN6, TSPYL5, TTK, TTN, TWIST1, TWSG1, TXN, TYRO3, UACA, UBD, UBE2N, UBE2V1, UBR4, UCHL1, UCMA, UCN, UFL1, ULK4,
UNC5B, UNC5CL, USP10, USP17L2, USP20, USP49, USP50, USP8, UXT, VAPA, VAV1, VAV2, VAV3, VCP, VEGFA, VEGFB, VEPH1, VIP, VRK2, WAS, WASF1, WDR91, WHR1, WLS, WNK1,
WNK2, WNK4, WNT16, WNT4, WNT5A, WNT7A, WNT7B, WWC1, WWTR1, XBP1, XCR1, XIAP, YWHAE, YWHAZ, ZC3H12A, ZC3HAV1, ZDHHC13, ZDHHC17, ZDHHC9, ZFAND6, ZFP36, ZFP36L1, ZFP36L2, ZFP91, ZMIZ1,
ZMYND11, ZNF268, ZNF622, ZNF675
